ZNF511 (zinc finger protein 511)
Homo sapiens, ChEA3 tissue library, brain

Content: genes co-expressed with the factor in samples of this tissue

Co-expressed genes (300):
RPL36 RPL35 TMA7 RANBP1 RPS13 RPL38 RPS21 NME2 RPL12 AC016739.2 RPS23 AC010970.2 RPL28 RPL10A SNRPF RPS16 RPL11 RPL27 RPS17 CTB-63M22.1 RPL24 RPL32 RPS26 RP11-452G18.2 BTF3
RPL35A RPS12 RPL14 RPL19 RP11-621K7.1 FBL RPL37A LSM4 ZNF90 EEF1B2 NACA RPLP0P2 RPL23 RPS2 RPL13 SERF2 RPL22 ANP32B RPLP2 RPS15 SNRPD1 AC018738.2 DEK TKT RP11-864N7.2
COX5A MIF RPL6 HINT1 SNRPD3 EIF5AL1 FAU CHCHD1 HNRNPM RP11-36C20.1 NACA4P RPL17-C18orf32 RPL18 COX7C PDCD5 RPS20 RPL17 RPL12P38 MRPL51 AC006386.1 AC012005.1 RPL7A RPSA RAN NDUFS6
RPL23A POLR2L GATC RP11-290O12.1 ANAPC11 C1QBP PTMA RP11-314A20.1 PSMA7 DUT RPS28 FAM110A HMGB1P5 RPS25 HNRNPD AC090498.1 RPS28P7 RAD9A RPL37 RPL23AP17 RPS5 RPS6 TXNDC17 YBX1 RPS7
RPL30 RPS8 RPS19 SRSF9 EIF3CL RPL13A GADD45GIP1 TMEM258 HMGN1 UBA52 RPL31 TIMM10 RPL36A MDK ATP5F1AP2 UBE2S ROMO1 SERBP1 RPS12P5 RPS10 RPL36AL APRT ATP5ME PRELID1 PABPC1
TYMS RPS29 GLRX5 RPS18 TIMM8B LOC102724594 RP4-785J1.1 PRICKLE4 RPL41 ATP5MG PIGL RP5-905H7.4 TIMM13 NDUFC2-KCTD14 CIMIP2A RP11-586D5.3 RP11-567B20.1 CTD-2200P10.3 TUBB4BP1 AC024361.1 RP11-72J9.1 ZNF970P RP11-665E10.3 AC004062.2 DNAJC19P3
NDUFAF8 MGAT2P1 ATP5MF AC074033.1 TAF9P1 TAF9P2 RPL27A ID3 RP11-290L1.7 TRAPPC2P5 AC126407.1 KB-1410C5.4 TRAPPC2P4 TRAPPC2P7 AC127391.3 RP11-626K17.2 CYCSP30 SNRPGP7 NME4 KRTAP4-2 RP11-450H5.4 IGHV7-27 TRAPPC2P8 GNG5P1 RP11-61D1.2
RP13-324D24.1 TBC1D3P7 RP11-42I10.3 AB019438.66 CT47A10 CT47A2 CT47A3 CT47A4 CT47A5 CT47A8 CT47A9 FAM8A5P RPS29P13 AF196972.10 RPL22P5 RP11-109F19.1 HPRT1P3 AC015818.6 PSMA6P3 CT476828.1 CT476828.10 CT476828.12 CT476828.13 CT476828.14 CT476828.16
CT476828.17 CT476828.18 CT476828.19 CT476828.2 CT476828.23 CT476828.24 CT476828.25 CT476828.3 CT476828.4 CT476828.6 CT476828.9 MTND4LP10 RP1-139G21.4 AC114755.2 RP11-809F4.4 RP11-726G23.6 IGLV3-17 RP11-744J10.2 RP11-539E17.3 FABP5P13 RP11-468N14.8 RP11-433B3.1 IGKV2-4 OPN1MW2 RP5-964H19.4
PTMAP6 CH17-184J24.3 CH17-184J24.4 CH17-220P3.1 CH17-220P3.2 CH17-220P3.3 IGHVII-67-1 IGKV3-31 TSPY16P RP11-395E19.5 IGHD2OR15-2A IGHD2OR15-2B KRT18P53 AC005042.1 AC006499.9 AC008622.1 AC010518.2 AC011380.1 AC012363.1 AC016734.1 AC022210.1 AC026449.1 AC055866.1 AC063956.1 AC063956.2
AC069499.1 AC073130.2 AC098784.1 AC104581.1 AC105009.1 AL135842.1 AL138751.1 AL158839.1 AL162426.1 AL356135.1 AP001888.1 CH17-184J24.5 CR759815.1 CR847794.1 CT476828.15 CT476828.7 CT476828.8 GU182339.12 GU182339.6 GU182343.5 GU182347.12 GU182352.6 GU182354.3 GU182354.5 GU182358.3
IGHD1-1 IGHD1-14 IGHD1-20 IGHD1-26 IGHD1-7 IGHD1OR15-1A IGHD1OR15-1B IGHD2-15 IGHD2-2 IGHD2-21 IGHD2-8 IGHD3-16 IGHD3-22 IGHD3-3 IGHD3-9 IGHD4-11 IGHD4-17 IGHD4-23 IGHD4-4 IGHD4OR15-4A IGHD4OR15-4B IGHD5-12 IGHD5-18 IGHD5-24 IGHD5-5
